Organism: Homo sapiens
Source: ChEA3 tissue library, ovary
Content: genes co-expressed with the factor in samples of this tissue

Co-expressed genes (300):
HMGN1P17, LRP6, PARP8, TAS2R14, SLC6A13, MTREX, HMX3, ERC1, KDM5A, ECEL1, SCG5, OLIG3, SMIM10L1, RP11-119H12.5, LDHB, PLXNA4, MKX, ETV6, NECAP1, LINC03043, PLEKHA5, M6PR, PRSS56, RECQL, ADIPOR2,
ING4, RP11-705C15.2, GOLT1B, FGD4, WNK1, NCAPD2, FKBP4, USP5, RP11-554D14.2, RP11-554D14.4, DHX29, TM7SF3, CYYR1, GPR19, RHNO1, CD9, EPHA7, PYROXD1, LAMP5, LRRC23, GABARAPL1, PRR4, SETX, GPX8, FGFR1OP2,
TMEM248, TAS2R12P, FERRY3, TULP3, CHD4, CNMD, SNX18, C2CD5, SLCO1A2, MSANTD4, ALG10B, PJA2, PLPP1, RP11-529A4.4, APLF, SPX, FGF3, SUCO, OR7E140P, LTBR, DDX6, LCA5, CPLX4, EIF4B, CST11,
HTR1F, ADGRL3, PAIP2B, ZZZ3, RBBP9, ATXN7L3B, OSBPL9, BORCS5, ALDH1A2, PHB2, OR7E130P, SPRED1, MOB1A, PRSS33, RAD51AP1, PREPL, HNRNPLL, TAS2R38, ATF7IP, AC009237.17, AC009238.7, BICD1, TNPO1, B3GNT2, SOCS5,
FBXL4, BBS10, NBR1, BIRC6, VEZT, CLOCK, ZNF644, RIMBP3C, LPCAT3, NTF3, ATP2B1, CST9LP2, TIGAR, RP13-266I11.1, SIKE1, CNST, ANKIB1, ZC3H11A, FKTN, GFPT1, TRIP12, CASD1, ZNF512, GABPA, MAGOHB,
MIOS, ERLEC1, SH3GLB1, B4GALNT3, RP11-803B1.3, LRP4, ZBTB26, MSANTD3-TMEFF1, DSE, RAB11FIP2, MKLN1, AFTPH, POT1, BTG1P1, ISCU, APH1B, BACH1, TRMT1L, NDUFA9, STT3B, EMB, CSTF2T, NAP1L1, ZNF680, ZMYM2,
ITM2B, LSP1P2, TM9SF3, APP, ICE1, SEL1L, OR2C3, MED21, TRAPPC11, TMED7, DHX57, CUL5, CAPRIN1, RAB10, SCARB2, AGL, ATM, ALG10, SCAMP1, ELOCP31, PRKAR1A, SINHCAF, AFF4, UHMK1, PANK3,
RP11-673D15.7, BNIP2, ARL5A, GNS, WDR35, TIA1, POLR2M, ENPP7P5, MAN1A2, TAS2R64P, NCOA1, PNRC1, RP11-113C12.4, EEF1G, CLDN12, CDK17, MARCHF1, FBXO28, SPAST, ATF6, HIPK3, USP34, SLC25A46, CANX, PCYOX1,
FBXW11, MRPL51, OSBPL8, MRPL19, DYRK4, PLPP3, PPP4R2, PRKACB, RBM27, IGKV2OR2-10, BCAT1, XRN2, GTF2IP4, SH3BGRL2, FAM20B, SPOCK3, RHOQ, PAFAH1B1, ARHGAP18, RPL5, SP3, ACTR8, STRN, INTS13, CH507-210P18.3,
LMAN1, KLRA1P, ZFYVE9, ADSS2, EXOC1, RLF, FAM199X, OPA1, RPL26, SKIC3, ZNF664, ATG4C, SCYL2, RP11-216L13.16, ZBED6, RP11-253I19.4, ZNF594, OR51B4, TCP11L2, CGGBP1, CD59, ZBTB38, ZBTB41, MEGF9, ATP2C1,
SPCS3, RNF11, DCAF8, UBE4A, PDGFC, LTN1, RPL21P54, RPS4X, TSTD2, SEPTIN2, IMPACT, FHIP2A, MON2, MTPN, FYN, ZBTB6, YBX3, GTF2I, OPTN, IPO7, HDLBP, TMEM245, FANCF, FGD6, CREB1,
WASHC4, IARS1, AIDA, PAWR, RP11-554D14.3, AHNAK, CREG1, CTB-88F18.3, ARB2A, RP11-489M13.3, TRAK2, FOXN2, C1GALT1, ZNF655, SF3B1, ZNF770, SLFN12, UBFD1, DDX50, CMTR2, NCOA4, SNRK, AKIRIN1, EFCAB14, ZBTB44

Transcription factor: CREBL2 (cAMP responsive element binding protein like 2)
